# Mucosa-associated invariant CD8+ T cell, Skin, Head And Neck Squamous Cell Carcinoma

Organism: Homo sapiens
Source: CellMarker 2.0
Tissue: Skin
Condition: Head And Neck Squamous Cell Carcinoma

Marker genes (4):
- CD3: experiment (PMID 35418195)
- CD8A (CD8 subunit alpha): reported as CD8; experiment (PMID 35418195)
- KLRB1 (killer cell lectin like receptor B1): reported as CD161; experiment (PMID 35418195)
- TCRVa72: experiment (PMID 35418195)

Papers: PD-L1 and ICOSL discriminate human Secretory and Helper dendritic cells in cancer, allergy and autoimmunity. Nature communications 2022 (PMID 35418195)
